Abnormal Primary Cilium Morphology MP:0013203
Mus musculus, Enrichr library MGI Mammalian Phenotype Level 4 2024

Set type: genes associated with a phenotype
Resource: http://www.informatics.jax.org/

Genes (23):
Tmem107, Arl2bp, Katnb1, Mks1, Spry2, Dzip1, Atmin, Osbpl2, C2cd3, Dync2i2, Npc1, Wdr11, Fuz, Ift140, Dyrk2, Wdr62, Cc2d2a, Bbs2, Sdccag8, Cep164, Dynll1, Cep55, Cilk1
